Organism: Homo sapiens
Source: MSigDB 2026.2.Hs, GO molecular function

Members (234):
SPTSSB, PLAAT3, PNPLA4, ATAT1, NAT9, KAT14, CDY1, ELOVL2, ZDHHC15, CDY1B, JADE1, DBT, NAGS, ACSM6, GPAT4, ALAS1, GPAM, AWAT1, PIGW, TLCD3B, PNPLA2, ESCO1, NAT14, ABHD14B, SPTLC1,
NCOA3, NMT1, ACSM4, SATL1, NAA11, NAA40, PLA2G4A, GLYAT, ZDHHC24, GNPNAT1, MBOAT7, CRAT, HHAT, GLUL, CREBBP, NCOA1, CASD1, EP300, ZDHHC16, MBOAT1, LCAT, SIRT5, SOAT2, GTF2B, ZDHHC9,
KAT6B, ACSM2B, HADHB, LRAT, ZDHHC11, ZDHHC1, NAA10, USP22, NAT8B, GCAT, DGAT2L6, TMEM68, DLST, PAFAH1B2, CERS5, TADA2A, SCP2, MCAT, KAT8, TAFAZZIN, LPGAT1, CERS3, GPAT2, PLD3, NAA16,
DGAT2, ZDHHC6, HAT1, MOGAT2, AGPAT3, ZDHHC21, AGPAT4, TAF10, FASN, SH3GLB1, GLYATL3, ELOVL6, CERS1, SIRT1, AWAT2, KAT5, TAF1, ACSM2A, OXSM, JADE2, SPTSSA, CLN5, TGM2, ACSM3, ZDHHC12,
NAT1, NAA80, SIRT4, ABHD8, DGAT1, HADHA, ATF2, LCLAT1, PAFAH2, ZDHHC4, OSGEPL1, NAA20, PNPLA1, LPCAT3, CRLS1, PLA2G4C, ALAS2, ZDHHC7, CHAT, ZDHHC11B, LPCAT4, ZDHHC8, LPCAT2, MOGAT3, ZDHHC2,
PLA2G4E, BAAT, LIPT2, CROT, PLD4, SPTLC2, ING4, BLOC1S1, SIRT3, ZDHHC5, CDY2B, ELOVL1, ASPG, PNPLA3, GLYATL1, GLYATL2, ELOVL5, NAT2, AGPAT1, PLAAT4, ELOVL4, GNPAT, ELOVL7, ZDHHC20, ASPNAT,
NAA50, ACAT1, NAT8, ZDHHC19, ACSM1, MBOAT4, CDY2A, NAT10, KAT6A, NAA60, ACSM5, MBOAT2, SPTLC3, IFNB1, SIRT7, ABHD5, CLOCK, ZDHHC3, ACAA2, PORCN, AGPAT2, TAF1L, SIRT2, MEAF6, ZDHHC23,
PDHX, CERS4, BRD1, MCM3AP, KAT2A, GPAT3, CPT1B, SPHK1, ELP3, CPT1A, OSGEP, PRDX6, DLAT, GLYATL1B, CPT2, ZDHHC22, SMARCE1, PNPLA5, SAT1, PLAAT2, KAT2B, PLAAT5, BRPF3, ZDHHC14, PLAAT1,
NMT2, ABHD4, LIPT1, TAF9, MOGAT1, PAFAH1B3, ABHD14A, ZDHHC18, ING3, CERS2, SAT2, ACAA1, LPCAT1, PHF10, AGPAT5, KAT7, NAA15, ELOVL3, ESCO2, HGSNAT, GTF3C4, CERS6, AANAT, ZDHHC13, SIRT6,
NAA30, ZDHHC17, BRPF1, YKT6, PLA2G15, NXPE1, SOAT1, NAT16, ACAT2

Set: GOMF_ACYLTRANSFERASE_ACTIVITY_TRANSFERRING_GROUPS_OTHER_THAN_AMINO_ACYL_GROUPS
acyltransferase activity, transferring groups other than amino-acyl groups
Exact source: GO:0016747
